Disease: MAST syndrome
Species: Homo sapiens
Database: Rat Genome Database disease ontology annotations
Description: A hereditary spastic paraplegia associated with dementia.
Identifier: DOID:0060245
Synonyms: autosomal recessive spastic paraplegia 21; autosomal recessive spastic paraplegia type 21; hereditary spastic paraplegia 21; SPG21
Parent terms: is a dementia; is a syndrome; is a hereditary spastic paraplegia
Evidence codes: EXP inferred from experiment; IAGP association of genotype and phenotype; ISS sequence or structural similarity

Genes annotated directly (1):
- SPG21 (SPG21 abhydrolase domain containing, maspardin): EXP from CTD; IAGP from ClinVar; IAGP from OMIM; 5 more
